ribokinase activity
Candida dubliniensis CD36, Gene Ontology annotations

Catalysis of the reaction: ATP + D-ribose = ADP + D-ribose 5-phosphate.

Identifier: GO:0004747
Parent terms: is a phosphotransferase activity, alcohol group as acceptor; is a carbohydrate kinase activity
Aspect: molecular function
Evidence codes: IEA electronic annotation

Genes annotated directly (1):
- RBK1 (putative ribokinase): enables, IEA
